positive regulation of lipid biosynthetic process
Pseudomonas aeruginosa PAO1, Gene Ontology annotations

Any process that activates or increases the frequency, rate or extent of the chemical reactions and pathways resulting in the formation of lipids.

Identifier: GO:0046889
Synonyms: positive regulation of lipid anabolism; positive regulation of lipid biosynthesis; positive regulation of lipid formation; positive regulation of lipid synthesis; positive regulation of lipogenesis; up regulation of lipid biosynthetic process
Parent terms: is a positive regulation of biosynthetic process; is a positive regulation of lipid metabolic process; is a regulation of lipid biosynthetic process
Regulates: positively regulates lipid biosynthetic process
Child terms with annotated genes: positive regulation of phospholipid biosynthetic process (3)
Aspect: biological process
Evidence codes: IMP mutant phenotype

Genes annotated directly (2):
- oxyR (transcriptional regulator): involved in, IMP PMID:19926657
- rhlR (transcriptional regulator RhlR): involved in, IMP PMID:8144472

Further genes annotated to more specific terms (3):
phoP, PA3077, parR
